Pathway: Beta-oxidation of pristanoyl-CoA
Species: Rattus norvegicus
Database: Reactome, Enrichment Map gene sets
Identifier: R-RNO-389887.1
Note: members projected from human orthologs

Genes (9):
Acot8, Crot, Amacr, Acoxl, Crat, Scp2, Acox2, Acox3, Hsd17b4
